microRNA set: translation elongation factor activity (GO:0003746)
Species: Rattus norvegicus
Database: miEAA, GO Annotations indirect mature

microRNAs (1):
rno-miR-434-3p
